# MP_HEARING_VESTIBULAR_EAR_PHENOTYPE

Organism: Mus musculus
Source: MSigDB 2026.2.Mm, Mammalian Phenotype Ontology

the observable morphological and physiological characteristics of mammalian system responsible for the perception of spatial orientation and auditory stimuli that are manifested through development and lifespan

Members (881):
4930453N24Rik AA986860 Aak1 Abca12 Abcb1a Abhd12 Acad11 Acan Acd Ache Actb Actg1 Actl6b Actn4 Adamts15 Adamts3 Adcy9 Adgrv1 Adipor1 Adnp Adrb2 Afap1l2 Agap1 Agtpbp1 Ahr
Ahrr Ahsg Akr1c12 Aldh1a2 Aldoc Alg10 Alms1 Ank Ankdd1a Ankfn1 Ankrd11 Ankrd24 Ankrd6 Anp32b Ap1g1 Ap3b1 Ap3b2 Ap3d1 Apaf1 Apoe Aqp4 Arb2a Arhgap21 Arsa Arsb
Arv1 Asic2 Asic3 Aspa Aspn Atad2b Atf2 Atg4b Atg5 Atoh1 Atp2b1 Atp2b2 Atp6v0a4 Atp6v1b1 Atp8a2 Atp8b1 Atpaf1 Avpi1 Axin1 Baiap2l2 Barhl1 Bbs1 Bbs4 Bcl2 Bdnf
Bicd1 Bloc1s3 Bloc1s5 Bloc1s6 Blvrb Bmp4 Bmp5 Bmp7 Bmper Bod1 Bpifa1 Brd2 Bsn Btbd10 Bzw1 C2cd2l Cabp2 Cachd1 Cacna1d Cacng2 Cacng3 Calca Camsap3 Car8 Casp3
Cbl Cbln3 Cbr1b Cby1 Cc2d2a Ccdc117 Ccdc13 Ccdc166 Ccdc88c Ccdc92 Ccn5 Cdc14a Cdc37l1 Cdca5 Cdh23 Cdkn1b Cdkn2d Cdo1 Ceacam16 Celsr1 Cep128 Cep250 Cep78 Cep85l Cert1
Ces1f Chchd10 Chchd3 Chd7 Chrd Chrna10 Chrna9 Chsy1 Chuk Cib2 Cib3 Cidec Cimap1d Cimip2b Cisd2 Ckb Ckmt1 Clba1 Clcn1 Cldn11 Cldn12 Cldn14 Cldn9 Clec16a Clec3a
Clic5 Clpp Clrn1 Clrn2 Cmah Cntnap5b Cobl Coch Col11a1 Col11a2 Col1a1 Col2a1 Col4a2 Col4a3 Col4a4 Col9a1 Col9a2 Col9a3 Coro1c Cplx1 Crkl Crmp1 Cs Csf1 Csf1r
Csk Csnk1g2 Csnk1g3 Csnk2a1 Cstb Ctf2 Ctnna2 Ctnnb1 Ctsd Ctsl Cxxc4 Cyba Cyp17a1 Cyp19a1 Cys1 Dbnl Dchs1 Ddr1 Defb43 Dennd6b Depdc1a Dhrs7 Diaph2 Dlec1 Dlx1
Dlx2 Dlx5 Dlx6 Dmd Dnah5 Dnajb14 Dnajc14 Dnajc16 Dnajc17 Dnajc5 Dnase1 Dnm1 Dnmbp Dok7 Dpcd Dpp4 Dscam Duox2 Duoxa2 Dus1l Dusp6 Dvl3 Dyrk1b E2f4 Ece1
Ect2 Edaradd Edil3 Edn1 Ednra Ednrb Eef1d Efhb Efnb1 Efnb2 Egfr Eif1b Eif3c Eif4b Elmo3 Elmod1 Elmod3 Emsy Emx2 Endod1 Eng Enpp1 Ensa Ephb2 Epn3
Eps8 Eps8l2 Epyc Ercc1 Ercc6 Ercc8 Erlec1 Espn Espnl Esr2 Esrrg Eya1 Eya2 Eya4 Fads3 Fam107b Fam136a Fam20c Fam53b Fas Fat4 Fbln1 Fbn2 Fbxo11 Fbxo2
Fbxo33 Fbxo41 Fbxo42 Fbxo48 Fer Fezf2 Fgf10 Fgf20 Fgf3 Fgf9 Fgfr1 Fgfr2 Fgfr3 Fign Flg Folr1 Fos Foxc2 Foxh1 Foxi1 Foxi3 Foxn1 Foxp2 Foxp3 Frem2
Frs2 Fscn2 Fuca1 Fuz Fyb1 Fzd4 Gabra5 Gabrb2 Gabrb3 Gas1 Gas2 Gas2l2 Gask1a Gata2 Gata3 Gbx2 Gdf6 Gfi1 Gga1 Ghrhr Gipc3 Gja1 Gjb3 Gjb6 Gjc3
Gli2 Gli3 Gm12258 Gm13889 Gm5447 Gna11 Gnaq Gnas Golga1 Golph3 Gp6 Gpr108 Gpr152 Gpsm2 Gpx1 Grb2 Grid1 Grid2 Grin1 Grxcr1 Grxcr2 Gsc Gsdma3 Gsdme Gt(ROSA)26Sor
Gtf2h3 Guf1 Gusb Gzf1 H13 Hapln1 Hars1 Hars2 Haus4 Hcn1 Hcn2 Heatr4 Herc1 Hes1 Hes5 Hesx1 Hgf Hhat Hic1 Hipk3 Hirip3 Hmga2 Hmgcs1 Hmgxb3 Hmx1
Hmx2 Hmx3 Hnf4g Homer2 Hoxa1 Hoxa2 Hoxa5 Hoxb2 Hpn Hps1 Hps4 Hps5 Hps6 Hr Hsd17b4 Hsfy2 Hspg2 Htt Hyal2 Ids Idua Iffo2 Ift140 Ift56 Ift88
Igf1 Igf1r Igfbp6 Ikzf2 Il10ra Il17rd Il1r2 Il22 Il2rb Ildr1 Insc Iqgap2 Ireb2 Irf6 Irs1 Isl1 Ist1 Itga8 Jag1 Jag2 Jak1 Jakmip2 Kat6b Kcna1 Kcna10
Kcne1 Kcne3 Kcnj10 Kcnj11 Kcnk15 Kcnma1 Kcnq1 Kcnq4 Kdf1 Kif13a Kif1a Kif1b Kif27 Kif5a Kit Kitl Kl Klc2 Klhdc7b Klhdc8b Klhl18 Klk5 Klkb1 Kmt2a Kmt2d
Kpna4 Kras Krt10 Krt2 Krtcap2 Lama2 Lama5 Lamc2 Large1 Lcorl Ldah Ldhal6b Ldhb Ldlr Lhfpl2 Lhfpl5 Lmna Lmo4 Lmx1a Loxhd1 Lrba Lrig1 Lrig2 Lrig3 Lrp2
Lrp6 Lrrc4 Lrrn1 Lsm1 Lsm12 Lsm14a Lyst Mafb Mag Man2b1 Map1b Map3k1 Map7 Marveld2 Maz Mbp Mc1r Mcidas Mcoln3 Mcph1 Mctp1 Mdk Mecom Mecp2 Med10
Med25 Med28 Memo1 Mettl5 Mgrn1 Mif Minar2 Mir96 Mitf Mkks Mkrn2 Mks1 Mllt10 Mmp14 Morc2a Mpdz Mphosph8 Mpv17 Mpzl2 Mreg Mrps5 Msrb3 Msx1 Msx2 Mtmr6
Muc5b Myd88 Myh1 Myh9 Myo15a Myo18b Myo1c Myo1d Myo3a Myo3b Myo5a Myo6 Myo7a Nabp2 Nacc1 Naglu Ncoa2 Ncoa3 Ndp Ndst1 Nedd4l Nek2 Nek5 Nf1 Nfix
Nfkb1 Nfx1 Ngfr Nin Nipbl Nisch Nkx3-2 Nlk Nog Notch1 Notch3 Nox3 Noxo1 Npr3 Nptn Nr2f1 Nr4a3 Nrp1 Nsun2 Ntn1 Ntng2 Ntrk2 Ntrk3 Nudcd1 Nxn
Oc90 Oca2 Ocm Opa1 Oprl1 Osbpl2 Osbpl8 Osr2 Otoa Otof Otog Otogl Otop1 Otos Otx1 Otx2 Ovol2 P2rx2 Pacsin2 Padi3 Parp1 Pax2 Pax3 Pax5 Pax6
Pax8 Pax9 Pbx1 Pcbp3 Pcdh15 Pcdhb9 Pcnp Pcnx4 Pcp4l1 Pcyox1l Pdzd7 Pgap1 Phex Phldb3 Pigq Pip4k2c Pitpnm1 Pitx1 Pjvk Pknox2 Pla2g3 Plaat1 Plag1 Plau Plcb4
Plekhf2 Plin4 Plod3 Pls1 Plscr5 Pmp22 Pofut4 Polb Polg Polh Pou1f1 Pou3f3 Pou3f4 Pou4f3 Ppia Ppip5k2 Ppox Ppp1r11 Ppp6c Ppp6r1 Pramel17 Prdm5 Prickle1 Prkra Prps1
Prr23a4 Prrx1 Psap Psph Pstpip2 Ptafr Ptch1 Ptchd1 Ptgs1 Ptk7 Ptn Ptpn11 Ptprq Qki Rab10 Rab11fip3 Rab39b Rag1 Rala Ranbp3 Rap1gap2 Rara Rcor3 Rdh10 Rdx
Reg2 Relch Rell1 Rere Rest Rgn Rgs17 Ripor2 Rnd3 Rnf10 Ror1 Ror2 Rpgrip1l Rpl27a Rpl38 Rps19 Rps20 Rps26 Rrbp1 Rspo2 Rtn4 Rtn4rl2 Rubie S100a1 S1pr2
Sall1 Sall4 Satb1 Scamp2 Scarb2 Scn8a Scrib Scube3 Sec24b Secisbp2l Selenok Serac1 Serinc3 Serpina3i Setd5 Sfn Sfswap Sh3pxd2a Sh3pxd2b Shank3 Shh Six1 Slc12a2 Slc12a6 Slc12a7
Slc17a5 Slc17a8 Slc19a2 Slc1a3 Slc20a2 Slc24a5 Slc25a1 Slc25a13 Slc26a4 Slc26a5 Slc30a4 Slc35e1 Slc44a2 Slc4a10 Slc4a11 Slc4a2 Slc4a7 Slc5a5 Slc7a11 Slc7a14 Slc7a8 Slitrk2 Slitrk6 Slx9 Smarcc2
Smg9 Smim22 Smpx Snap25 Snx29 Sobp Sod1 Sox10 Sox2 Sox9 Spns2 Spry2 Sptbn1 Sptbn4 Sptbn5 Srd5a3 Srrm4 Stim2 Stk32a Stk36 Stk38 Stradb Strc Stx17 Sumf2
Sun1 Syncrip Syne4 Synj2 Tbl1xr1 Tbx1 Tbx10 Tbx15 Tbx20 Tcf15 Tcof1 Tecta Tectb Tfap2a Tgfb2 Tgif1 Tgoln1 Thoc3 Thra Thrb Timm8a1 Tle4 Tmc1 Tmc2 Tmco6
Tmem108 Tmem131l Tmem145 Tmem43 Tmem51 Tmem63b Tmie Tmprss2 Tmprss3 Tmtc4 Tnfrsf11b Tomt Tox Tpo Tprn Traf6 Trappc11 Trim35 Trim39 Trim69 Triobp Trp73 Trpa1 Trpv4 Tshr
Tshz1 Tspan12 Ttll1 Tub Tubb4b Tulp4 Twist2 Twsg1 Tyr Tyrp1 U2af1 Ube2g1 Ube2w Ube3b Ucn Ulk4 Uqcc3 Ush1c Ush1g Ush2a Usp39 Usp53 Vangl1 Vangl2 Vdr
Vps25 Vti1a Wars2 Wbp2 Wdfy1 Wdpcp Wdr1 Wdr19 Wdr45 Wfs1 Whrn Wnt1 Wnt5a Ypel3 Zbtb16 Zbtb21 Zbtb8os Zdhhc11 Zdhhc5 Zeb1 Zfp24 Zfp276 Zfp385c Zfp445 Zfp469
Zfp652 Zfp719 Zfyve26 Zic3 Zmat4 Zpld1

Exact source: MP:0005377
